Gene set: Listeria Monocytogenes Entry Into Host Cells R-HSA-8876384
Species: Homo sapiens
Database: Enrichr library Reactome 2022
Set type: genes taking part in a curated pathway
Resource: https://reactome.org/download-data

Genes (19):
SRC, UBA52, STAM2, CTNNB1, UBC, CBLL1, STAM, SH3GL1, SH3GL3, SH3GL2, RNMT, CBL, SH3KBP1, GRB2, EPS15, HGS, RPS27A, UBB, FZR1
